Organism: Danio rerio
Source: Alliance of Genome Resources disease annotations
Evidence codes: IEA electronic annotation

Associated genes (3):
- cd40lg (CD40 ligand): implicated via orthology, IEA based on CD40LG (Hsa)
- ungb (uracil DNA glycosylase b): implicated via orthology, IEA based on UNG (Hsa)
- unga (uracil DNA glycosylase a): implicated via orthology, IEA based on UNG (Hsa)

Further genes annotated to more specific terms (20):
- stat3 (signal transducer and activator of transcription 3 (acute-phase response factor))
- mhc2d8.45b1 (major histocompatibility complex class II d8.45b1)
- il6r (interleukin 6 receptor)
- znf341 (zinc finger protein 341)
- cd40 (CD40 molecule, TNF receptor superfamily member 5)
- mhc2dbb (major histocompatibility complex class II DBB gene)
- ifng1r (interferon gamma related)
- mhc2dab (major histocompatibility complex class II DAB gene)
- mvk (mevalonate kinase)
- il4r.1 (interleukin 4 receptor, tandem duplicate 1)
- stat6 (signal transducer and activator of transcription 6, interleukin-4 induced)
- ikbkg (inhibitor of nuclear factor kappa B kinase regulatory subunit gamma)
- dock8 (dedicator of cytokinesis 8)
- aicda (activation induced cytidine deaminase)
- mhc2dcb (major histocompatibility complex class II DCB gene)
- tyk2 (tyrosine kinase 2)
- mhc2dgb (major histocompatibility complex class II DGB gene)
- ifng1 (interferon gamma 1)
- cd28 (CD28 molecule)
- il6st (interleukin 6 cytokine family signal transduce)

Disease: dysgammaglobulinemia
A selective immunoglobulin deficiency disease that is caused by a reduction in some types of gamma globulins.
Identifier: DOID:11702
Synonyms: dysgammaglobulinemias
Parent terms: is a selective immunoglobulin deficiency disease; is a blood protein disease
Child terms with annotated genes: immunoglobulin alpha deficiency (6); selective IgG deficiency disease (2); hyperimmunoglobulin syndrome (15)
